Organism: Homo sapiens
Source: ChEA3 tissue library, breast
Content: genes co-expressed with the factor in samples of this tissue

Co-expressed genes (300):
ZNF616, NPAT, PTGR2, KLHL28, MAPDA, ANKRD42, ZNF200, SPATA6L, PIK3C3, GRM7, CCDC141, EFCAB5, CTSLP2, ZNF701, ZNF224, SLC24A2, ZNF619, PDILT, ZNHIT3, ABRAXAS1, DNAJC28, ZNF566, SCML4, ZNF585A, IGFL2,
ASB4, NPM1P2, OMA1, Z97634.3, PCDH15, NEK1, THAP6, ZNF600, ZNF430, AGBL3, DBR1, INPP5B, IKZF3, KLHL7, CEP63, ZNF440, RP11-358L22.2, RPL3L, MYNN, CEP85L, PYHIN1, CIMIP2A, DDX25, ZNF525, PCDHB11,
LGALS14, ZNF564, RBBP5, ZNF551, MDH1B, GTF2H5, ZNF480, GCNA, IPO5P1, ZNF235, DELEC1, KARS1P3, SNIP1, AC000367.1, ARHGAP15, ZNF419, ZNF563, ALG10B, GPR137C, MSL2, ZNF99, HSD17B2, DNAL1, FBXW7, SLC51A,
FABP2, ZNF808, ZNF267, ZNF493, ZNF490, DDHD1, BCL11B, PGBD2, GABRB3, ZNF268, AMN1, ZNF615, ZFP14, PPM1K, DNAJC24, RP11-9J18.1, CNTNAP5, TVP23C, RSPRY1, GANC, CYP20A1, SPATA31D2P, ZNF329, GRK4, XRN1,
SPATA17, RP11-779O18.2, RP11-75L1.2, CD28, RP11-848P1.9, PIGP, ZNF765, CDIN1, DNAI4, ZFP30, CCDC91, KCNV1, LDHAL6A, MISFA, XKR5, ZNF208, ZNF233, COL19A1, DEFB133, GPATCH1, NR1I3, ZNF160, CREM, ZNF277, SEC22A,
ZNF284, POLK, ZNF225, CEP135, HTR4, CUBN, ANKRD44, RPL18AP15, STPG2, SNRNP35, LDHAL6CP, BKGD, OR11A1, DTHD1, SDHAF4, TMEM236, ENTPD1, NANOG, RP11-574K11.31, KBTBD8, SERF1A, RP11-696N14.3, SLU7, CA5B, CTD-2245F17.3,
PTEN, ZNF891, EYS, DYNAP, DENND2C, ATF7IP2, ZNF736, ZNF285, MRE11, ZNF530, PRDM14, TMEM41A, ACVR2A, SLC3A1, TMEM67, HYPK, DPP10, RLIMP1, ZNF611, CRTAM, HTN1, TNFAIP8, KLRK1, AP002962.1, INTS6,
TAC4, ZNF250, FAM182B, SERPINB10, TMEM192, EML6, RP11-267J23.4, PCDHA9, ZNF773, RP11-44F14.1, TMC2, TMEM106B, SLFN12L, SLC17A7, CREBRF, DTWD1, ZNF441, TRBV14, XKR9, ALG11, KHDC1, MACROD2, PCBD2, SFMBT1, ZNF714,
SIRT1, ZNF227, ASPA, CCDC169, TRUB2, TVP23A, GDAP2, HNRNPA1P54, MTCO1P1, SIRT5, CDKN2AIP, SCRG1, PTGR3, SLC25A53, SAR1B, RP11-159F24.2, IRAK1BP1, IFT38, KBTBD12, GSTO2, UNC13C, VPS54, ZNF675, RP11-12A20.7, NPAS3,
SAG, MDS2, ZNF184, RP11-484L7.2, GVQW1, RP11-286N22.8, LCK, RP11-85G20.1, FRA10AC1, MBD5, SUCLG2P4, TYW5, KCNJ14, GALR1, LLPH, RP11-428G5.7, BEND6, ZNF528, DMAC2L, RP11-749H20.3, MGAT4C, PPP5D1P, C2orf92, CLEC2D, CYP27C1,
MCF2L2, TCAF2, SHOX, TRGV10, DNTTIP2, CCDC158, PXYLP1, GPR171, CAPN7, CRPPA, RNFT2, CDH7, AC010980.2, ZNF562, DOCK8-AS1, ZNF969P, THG1L, ISY1, PLEKHA3, ZC3H12D, GRAMD4P3, DNAJA1P3, ZNF576, ZNF396, FRG2,
ZNF28, NAPG, MTO1, OPRM1, ZNF333, TPM3P9, ZNF264, AC005281.1, RAB39A, KATNA1, ZNF549, GDPGP1, DENND4A, TMEM78, OR5BN2P, RPL23AP15, CYLD, ZNF211, IGLVV-58, IRF4, RP4-675G8.3, TRAV36DV7, ZNF14, ZCWPW1, RP11-157K17.5

Transcription factor: ZNF836 (zinc finger protein 836)
